GO term: tachykinin receptor signaling pathway
Species: Canis lupus familiaris
Database: Gene Ontology annotations
Description: A G protein-coupled receptor signaling pathway initiated by tachykinin binding to its receptor on the surface of a target cell, and ending with the regulation of a downstream cellular process. Tachykinin is a short peptide with the terminal sequence (Phe-X-Gly-Leu-Met-NH2).
Identifier: GO:0007217
Synonyms: tachykinin signalling pathway
Parent terms: is a G protein-coupled receptor signaling pathway
Child terms with annotated genes: phospholipase C-activating tachykinin receptor signaling pathway (4)
Aspect: biological process
Evidence codes: IBA biological aspect of ancestor; IEA electronic annotation

Genes annotated directly (5):
- GRK2 (G protein-coupled receptor kinase 2): involved in, IEA
- TAC1 (tachykinin precursor 1): involved in, IEA; IBA
- TAC3 (tachykinin precursor 3): involved in, IEA
- TAC4 (tachykinin precursor 4): involved in, IBA; IEA
- TACR1 (tachykinin receptor 1): involved in, IEA

Further genes annotated to more specific terms (3):
GNAQ TACR2 TACR3
